# Locally Advanced Squamous Cell Carcinoma

Organism: Homo sapiens
Source: DisGeNET, all sources
Class: Neoplastic Process

Score below 0.1, mostly text-mined (10):
CDKN2A, EGFR, ENO2, IGF2R, RELA, SYT1, SMUG1, GORASP1, WNK1, H3P10

UMLS: C4727578
